Organism: Mus musculus
Source: TFLink, small- and large-scale evidence (part 1 of 3)

Targets (8762):
1600014C23Rik, 1700001O22Rik, 1700010I14Rik, 1700020L13Rik, 1700056E22Rik, 1700064H15Rik, 1700069L16Rik, 1700113H08Rik, 1810010H24Rik, 1810062G17Rik, 1810065E05Rik, 2010109A12Rik, 2210016L21Rik, 2310022A10Rik, 2310033P09Rik, 2310034G01Rik, 2310057M21Rik, 2410002F23Rik, 2510039O18Rik, 2610021A01Rik, 2610318N02Rik, 2810021J22Rik, 2810408A11Rik, 3110001I22Rik, 3300002I08Rik,
4921504E06Rik, 4930404H24Rik, 4930408O17Rik, 4930503L19Rik, 4930519P11Rik, 4930523C07Rik, 4930524J08Rik, 4930555F03Rik, 4930558K02Rik, 4931422A03Rik, 4933406P04Rik, 4933407L21Rik, 4933424G06Rik, 4933427D14Rik, 4933430I17Rik, 5530401A14Rik, 6030469F06Rik, 6330409D20Rik, 6430548M08Rik, 6430550D23Rik, 6820408C15Rik, 9030612E09Rik, 9130213A22Rik, 9130230L23Rik, 9430015G10Rik,
9430069I07Rik, A430033K04Rik, A4galt, A630076J17Rik, A730061H03Rik, A930002H24Rik, A930004D18Rik, A930033H14Rik, AA474408, AA986860, Aaas, Aacs, Aagab, Aamdc, Aamp, Aars1, Aars2, Aasdh, Aasdhppt, Aatf, Abca1, Abca12, Abca15, Abca17, Abca2,
Abca3, Abca4, Abca7, Abca8b, Abcb10, Abcb1b, Abcb4, Abcb6, Abcb7, Abcb8, Abcb9, Abcc10, Abcc3, Abcc5, Abcd1, Abcd4, Abce1, Abcf2, Abcf3, Abhd11, Abhd12, Abhd13, Abhd14a, Abhd14b, Abhd18,
Abhd2, Abhd3, Abhd4, Abhd5, Abhd6, Abhd8, Abi2, Abi3, Abitram, Abl1, Ablim1, Ablim2, Ablim3, Abr, Abt1, Abtb1, Abtb3, Acaa1a, Acaa2, Acaca, Acacb, Acad11, Acad8, Acad9, Acadm,
Acadsb, Acap2, Acap3, Acat1, Acat2, Acbd3, Acbd4, Acbd5, Acbd6, Acbd7, Accs, Ace, Acer1, Acer2, Ache, Acin1, Acly, Aco1, Aco2, Acot1, Acot10, Acot11, Acot13, Acot2, Acot7,
Acot8, Acox1, Acox3, Acp1, Acp2, Acp3, Acp5, Acp6, Acsbg1, Acsf2, Acsl1, Acss1, Actb, Actl6a, Actn1, Actn3, Actn4, Actr10, Actr1a, Actr1b, Actr2, Actr3, Actr3b, Actr6, Actr8,
Actrt3, Acvr1, Acvr1b, Acvr2a, Acy1, Acyp1, Adam10, Adam11, Adam15, Adam17, Adam22, Adamts1, Adamts10, Adamts13, Adamts14, Adamts17, Adamts20, Adamts4, Adamts6, Adamts9, Adamtsl1, Adamtsl2, Adamtsl3, Adamtsl4, Adamtsl5,
Adap2, Adar, Adarb1, Adarb2, Adat3, Adck2, Adck5, Adcy3, Adcy6, Add1, Adgb, Adgra3, Adgrb2, Adgrd1, Adgrf2, Adgrf4, Adgrg1, Adgrg6, Adgrl1, Adgrl3, Adgrv1, Adh5, Adh6a, Adi1, Adipor1,
Adipor2, Adk, Adm, Adnp, Adnp2, Ado, Adora2b, Adpgk, Adprh, Adprm, Adprs, Adrb2, Adrm1, Adsl, Adss1, Adss2, Adtrp, Aen, Afdn, Aff1, Aff4, Afg1l, Afg3l1, Afmid, Agap1,
Agap3, Agbl3, Agbl5, Agfg1, Agfg2, Aggf1, Agk, Agl, Agmo, Ago1, Ago2, Ago3, Agpat1, Agpat2, Agpat3, Agpat4, Agpat5, Agps, Agr2, Agt, Agtpbp1, Agtrap, Ahctf1, Ahcyl1, Ahcyl2,
Ahdc1, Ahi1, Ahnak, Ahrr, Ahsa1, Ahsa2, AI987944, Aida, Aif1l, Aimp1, Aimp2, Airim, Ak1, Ak3, Ak4, Ak5, Ak6, Ak9, Akap10, Akap11, Akap12, Akap13, Akap7, Akap8, Akap8l,
Akip1, Akirin1, Akirin2, Aknad1, Akr1a1, Akr1b1, Akr1b10, Akr1c13, Akr7a5, Akt1, Akt1s1, Akt2, Aktip, Alad, Alas1, Aldh16a1, Aldh18a1, Aldh1a7, Aldh1l1, Aldh1l2, Aldh2, Aldh3a1, Aldh3a2, Aldh3b1, Aldh4a1,
Aldh6a1, Aldh7a1, Aldh9a1, Aldoa, Aldob, Aldoc, Alg1, Alg10, Alg11, Alg12, Alg13, Alg14, Alg2, Alg5, Alg6, Alg8, Alg9, Alkbh1, Alkbh2, Alkbh3, Alkbh4, Alkbh5, Alkbh7, Alms1, Aloxe3,
Alyref, Alyref2, Ambra1, Amd1, Amdhd1, Amdhd2, Amigo1, Amigo3, Ammecr1l, Amn1, Amot, Amotl1, Amotl2, Ampd2, Ampd3, Amph, Amz1, Amz2, Anapc1, Anapc10, Anapc11, Anapc13, Anapc15, Anapc16, Anapc2,
Anapc4, Anapc5, Ang, Angptl2, Angptl4, Ank, Ank2, Ank3, Ankef1, Ankhd1, Ankib1, Ankle2, Ankmy2, Ankra2, Ankrd10, Ankrd12, Ankrd13a, Ankrd13c, Ankrd16, Ankrd17, Ankrd22, Ankrd24, Ankrd27, Ankrd28, Ankrd35,
Ankrd37, Ankrd39, Ankrd40, Ankrd42, Ankrd44, Ankrd46, Ankrd50, Ankrd55, Ankrd65, Ankrd9, Anks3, Ankzf1, Anln, Ano4, Ano6, Ano9, Anp32a, Anp32e, Anpep, Antkmt, Anxa1, Anxa11, Anxa2, Anxa5, Anxa6,
Anxa8, Aox1, Aox4, Ap1ar, Ap1b1, Ap1g1, Ap1g2, Ap1m1, Ap1m2, Ap1s1, Ap1s2, Ap2a1, Ap2a2, Ap2b1, Ap2s1, Ap3m1, Ap3m2, Ap3s1, Ap3s2, Ap4e1, Ap4m1, Ap5b1, Ap5m1, Ap5s1, Ap5z1,
Apaf1, Apba1, Apbb2, Apbb3, Apc, Apc2, Apcdd1, Apeh, Apex1, Apex2, Aph1a, Aph1b, Api5, Aplf, Apmap, Apobec1, Apobec3, Apoe, Apoh, Apon, Apoo, Appbp2, Appl2, Aprt, Aptx,
Aqp3, Aqp8, Aqp9, Arap1, Arap2, Arb2a, Arc, Arcn1, Arf1, Arf2, Arf3, Arf4, Arf6, Arfgap1, Arfgap2, Arfgap3, Arfgef3, Arfrp1, Arhgap1, Arhgap10, Arhgap11a, Arhgap12, Arhgap17, Arhgap18, Arhgap19,
Arhgap21, Arhgap22, Arhgap23, Arhgap24, Arhgap26, Arhgap27, Arhgap28, Arhgap31, Arhgap32, Arhgap33, Arhgap35, Arhgap4, Arhgap40, Arhgap6, Arhgdig, Arhgef1, Arhgef10, Arhgef10l, Arhgef11, Arhgef16, Arhgef17, Arhgef18, Arhgef19, Arhgef2, Arhgef25,
Arhgef26, Arhgef28, Arhgef37, Arhgef39, Arhgef4, Arhgef40, Arhgef7, Arid1a, Arid2, Arid3a, Arid3b, Arid4a, Arid4b, Arih1, Arih2, Ark2c, Ark2n, Arl1, Arl13b, Arl15, Arl2, Arl2bp, Arl4a, Arl5b, Arl6,
Arl6ip1, Arl6ip5, Arl8a, Arl8b, Armc1, Armc10, Armc6, Armc7, Armc8, Armcx4, Armcx5, Armh1, Armh3, Armh4, Arnt, Arpc1a, Arpc2, Arpc3, Arpc4, Arpc5, Arpc5l, Arpin, Arpp21, Arrb1, Arrb2,
Arrdc1, Arrdc2, Arrdc3, Arrdc4, Arsa, Arsg, Arsi, Art3, Art4, Art5, Arv1, Arvcf, Asap2, Asap3, Asb1, Asb10, Asb15, Asb3, Asb6, Asb7, Ascc1, Ascc2, Ascc3, Ascl4, Asf1a,
Asf1b, Ash2l, Asic3, Asns, Asnsd1, Aspdh, Asph, Asphd1, Aspscr1, Asrgl1, Ass1, Aste1, Astn1, Asxl1, Asxl2, Atad1, Atad2, Atad2b, Atad3a, Ate1, Atf1, Atf2, Atf3, Atf4, Atf5,
Atf6, Atf7, Atf7ip, Atg10, Atg101, Atg12, Atg14, Atg16l1, Atg16l2, Atg2a, Atg2b, Atg3, Atg4a, Atg4b, Atg4d, Atg5, Atg5lrt, Atg7, Atg9a, Atg9b, Atic, Atl1, Atl2, Atl3, Atm,
Atmin, Atn1, Atoh1, Atosa, Atosb, Atp10d, Atp11b, Atp13a1, Atp13a2, Atp13a3, Atp13a5, Atp1a1, Atp1b1, Atp1b3, Atp23, Atp2a2, Atp2b1, Atp2b4, Atp2c2, Atp4a, Atp5f1a, Atp5f1b, Atp5f1d, Atp5f1e, Atp5mc1,
Atp5mc2, Atp5mc3, Atp5mg, Atp5mk, Atp5pd, Atp5po, Atp6ap1, Atp6v0a4, Atp6v0c, Atp6v0d1, Atp6v0e, Atp6v1a, Atp6v1c1, Atp6v1d, Atp6v1e1, Atp6v1f, Atp6v1h, Atp7a, Atp7b, Atp8a1, Atp8a2, Atp8b1, Atp8b2, Atp9a, Atp9b,
Atpaf1, Atpaf2, Atr, Atraid, Atrip, Atrn, Atrnl1, Atrx, Atxn1, Atxn10, Atxn1l, Atxn2, Atxn2l, Atxn3, Atxn7, Atxn7l1, Atxn7l2, Atxn7l3, AU040320, Aunip, Aup1, Aurka, Aurkaip1, Auts2, Avl9,
Avpi1, AW146154, AW554918, Axdnd1, Axin2, Axl, Azi2, Azin1, B230307C23Rik, B3galnt2, B3galt1, B3galt6, B3gnt2, B4galnt3, B4galnt4, B4galt1, B4galt3, B4galt5, B4galt7, B4gat1, B9d1, B9d2, Babam1, Babam2, Bach1,
Bach2, Bad, Bag1, Bag3, Bag4, Bag5, Bahcc1, Baiap2, Baiap2l1, Baiap2l2, Baiap3, Bak1, Bambi, Banf1, Banp, Bap1, Bard1, Barhl1, Barx2, Basp1, Batf2, Batf3, Baz1b, Baz2b, Bbc3,
Bbox1, Bbs10, Bbs4, Bbs5, Bbs7, Bbx, BC016579, BC024139, BC024978, BC025920, BC029722, BC034090, BC035947, BC049762, Bcam, Bcap31, Bcar3, Bcas1, Bcas2, Bcas3, Bcat2, Bckdha, Bckdhb, Bcl10, Bcl11a,
Bcl11b, Bcl2l1, Bcl2l11, Bcl2l12, Bcl2l13, Bcl3, Bcl6, Bcl7a, Bcl7c, Bcl9, Bcl9l, Bclaf1, Bcor, Bcorl1, Bcs1l, Bdnf, Bdp1, Bet1, Bfar, Bhlhe40, Bhlhe41, Bicdl1, Bicral, Bid, Bin1,
Bin2, Bin3, Birc2, Birc5, Birc6, Bivm, Blm, Blmh, Blnk, Bloc1s1, Bloc1s2, Bloc1s3, Bloc1s4, Bloc1s5, Bloc1s6, Blvra, Blvrb, Blzf1, Bmal1, Bmf, Bmp1, Bmp2k, Bmp6, Bmp7, Bmp8a,
Bmper, Bmpr1b, Bmpr2, Bms1, Bnc1, Bnc2, Bnip1, Bnip2, Bnip3, Bnip3l, Boc, Bod1, Bod1l, Bok, Bola1, Bola2, Bola3, Bop1, Borcs5, Borcs6, Borcs8, Bpgm, Bpi, Bpifa1, Bpnt2,
Brat1, Brca1, Brca2, Brcc3, Brd10, Brd2, Brd3, Brd7, Brd9, Brf1, Brf2, Brinp2, Brip1, Brix1, Brk1, Brme1, Brms1l, Brox, Brpf1, Brsk2, Bscl2, Bsdc1, Bsg, Bsn, Bst1,
Bst2, Btaf1, Btbd1, Btbd10, Btbd19, Btbd2, Btbd3, Btbd6, Btbd7, Btbd8, Btbd9, Btd, Btf3, Btf3l4, Btg1, Btg2, Btg3, Btrc, Bud13, Bud23, Bud31, Bzw1, Bzw2, C1d, C1galt1,
C1galt1c1, C1ql4, C1qtnf1, C1qtnf3, C1qtnf5, C2cd2, C2cd3, C2cd4a, C2cd5, C3, C8g, Ca13, Ca5b, Ca7, Ca9, Caap1, Cab39l, Cabin1, Cables2, Cabp1, Cabyr, Cacfd1, Cacna1g, Cacna1s, Cacna2d2,
Cacnb1, Cacnb2, Cacnb3, Cacnb4, Cacng2, Cacng4, Cactin, Cacybp, Cadm1, Cadm3, Cadm4, Cage1, Calcoco1, Calcrl, Cald1, Calhm2, Calm1, Calm2, Calm3, Calml3, Caln1, Calr, Calr3, Camk1d, Camk2a,
Camk2b, Camk2d, Camk2n1, Camk2n2, Camk4, Camkk1, Camkmt, Caml, Camp, Camsap2, Cand1, Cant1, Canx, Cap1, Capn1, Capn10, Capn15, Capn2, Capn5, Capn7, Capns1, Capns2, Caprin1, Caprin2, Capza1,
Capzb, Card10, Card14, Card19, Carf, Carhsp1, Carinh, Carmil1, Carnmt1, Cars1, Cars2, Casc3, Cask, Casp2, Casp3, Casp8, Casp8ap2, Casq1, Cass4, Cast, Castor1, Casz1, Cat, Catsper2, Catspere2,
Catsperg1, Cav1, Cav2, Cavin1, Cavin2, Cavin3, Cbarp, Cbfa2t2, Cbfb, Cbl, Cblb, Cblc, Cbll1, Cbln3, Cbr1, Cbr2, Cbr3, Cbs, Cbx1, Cbx4, Cbx5, Cbx6, Cbx8, Cby1, Cc2d1a,
Cc2d1b, Ccar1, Ccar2, Ccdc107, Ccdc117, Ccdc12, Ccdc120, Ccdc126, Ccdc127, Ccdc13, Ccdc134, Ccdc14, Ccdc146, Ccdc148, Ccdc149, Ccdc15, Ccdc150, Ccdc157, Ccdc159, Ccdc162, Ccdc163, Ccdc17, Ccdc171, Ccdc18, Ccdc182,
Ccdc186, Ccdc191, Ccdc25, Ccdc28a, Ccdc30, Ccdc33, Ccdc34, Ccdc38, Ccdc40, Ccdc43, Ccdc47, Ccdc50, Ccdc57, Ccdc59, Ccdc6, Ccdc61, Ccdc62, Ccdc66, Ccdc68, Ccdc71, Ccdc73, Ccdc77, Ccdc85b, Ccdc85c, Ccdc87,
Ccdc88a, Ccdc88c, Ccdc9, Ccdc92, Ccdc92b, Ccdc9b, Ccin, Cck, Ccl2, Ccl20, Ccl25, Ccl27a, Ccl7, Ccm2, Ccn1, Ccn2, Ccn3, Ccn5, Ccna2, Ccnb1, Ccnc, Ccnd2, Ccnd3, Ccndbp1, Ccne1,
Ccne2, Ccnf, Ccng1, Ccng2, Ccni, Ccnj, Ccnk, Ccnl1, Ccnl2, Ccno, Ccnt1, Ccnt2, Ccny, Ccnyl1, Ccp110, Ccpg1, Ccr10, Ccr9, Ccs, Ccsap, Ccser2, Cct3, Cct4, Cct6b, Cct7,
Cct8, Cd109, Cd164, Cd180, Cd1d1, Cd24a, Cd276, Cd28, Cd2ap, Cd2bp2, Cd302, Cd34, Cd36, Cd37, Cd44, Cd46, Cd47, Cd55, Cd55b, Cd59a, Cd59b, Cd63, Cd7, Cd72, Cd82,
Cd9, Cd99l2, Cda, Cdan1, Cdc123, Cdc14a, Cdc16, Cdc23, Cdc25a, Cdc25b, Cdc25c, Cdc26, Cdc27, Cdc34, Cdc37l1, Cdc40, Cdc42, Cdc42bpb, Cdc42ep3, Cdc42ep4, Cdc42se1, Cdc42se2, Cdc50a, Cdc50b, Cdc5l,
Cdc6, Cdc7, Cdc73, Cdca2, Cdca3, Cdca4, Cdca5, Cdca7, Cdca7l, Cdcp2, Cdh1, Cdh11, Cdh13, Cdh22, Cdh3, Cdh4, Cdin1, Cdipt, Cdiptos, Cdk1, Cdk10, Cdk11b, Cdk12, Cdk13, Cdk16,
Cdk17, Cdk19, Cdk20, Cdk2ap1, Cdk2ap2, Cdk4, Cdk5, Cdk5r1, Cdk5r2, Cdk5rap2, Cdk5rap3, Cdk6, Cdk8, Cdkal1, Cdkl2, Cdkl3, Cdkl5, Cdkn1b, Cdkn2aip, Cdkn2c, Cdnf, Cdon, Cdr2, Cdrt4, Cds1,
Cdt1, Cdv3, Cdyl, Cebpa, Cebpb, Cebpd, Cebpg, Cebpz, Cebpzos, Celf1, Celf3, Celf4, Celf6, Celsr1, Celsr2, Celsr3, Cemip2, Cenpc1, Cenpe, Cenpf, Cenpi, Cenpk, Cenpl, Cenpn, Cenpo,
Cenpp, Cenpt, Cenpu, Cep104, Cep112, Cep120, Cep128, Cep131, Cep135, Cep162, Cep170, Cep170b, Cep192, Cep20, Cep290, Cep295, Cep350, Cep41, Cep44, Cep57, Cep57l1, Cep63, Cep68, Cep72, Cep76,
Cep83, Cep85, Cep85l, Cep89, Cep95, Cep97, Cercam, Cerk, Cers2, Cers3, Cers4, Cers5, Cert1, Ces1a, Ces1d, Ces2e, Ces2g, Cetn2, Cetn3, Cfap119, Cfap126, Cfap157, Cfap184, Cfap20, Cfap210,
Cfap251, Cfap298, Cfap410, Cfap45, Cfap46, Cfap52, Cfap57, Cfap61, Cfap91, Cfap97, Cfap97d1, Cflar, Cgas, Cggbp1, Cgrrf1, Chac1, Chac2, Chaf1a, Chaf1b, Chchd1, Chchd2, Chchd2l2, Chchd4, Chchd5, Chchd6,
Chchd7, Chd1, Chd2, Chd3, Chd4, Chd5, Chd6, Chd8, Chd9, Chdh, Chek1, Chek2, Cherp, Chfr, Chid1, Chka, Chkb, Chl1, Chmp1a, Chmp1b2, Chmp2a, Chmp2b, Chmp3, Chmp4b, Chmp4c,
Chmp5, Chmp6, Chmp7, Chn1, Chn2, Chodl, Chordc1, Chp1, Chpf, Chpf2, Chrdl2, Chrna4, Chrnb4, Chst11, Chst12, Chst13, Chst15, Chst2, Chst5, Chsy1, Chtf18, Chtf8, Chtop, Chuk, Ciao2a,
Ciapin1, Ciart, Cib1, Cib2, Cib4, Cibar2, Cic, Cilk1, Cimap1b, Cimap1c, Cinp, Cip2a, Cipc, Cirbp, Cirsr, Cisd1, Cisd3, Cish, Cited2, Cited4, Ciz1, Ckap2, Ckap4, Cklf, Ckmt1,
Cks1b, Cks2, Clasp1, Clasrp, Clba1, Clca3b, Clcc1, Clcn2, Clcn3, Clcn5, Clcn6, Clcn7, Cldn1, Cldn12, Cldn34c1, Cldn8, Cldnd1, Clec11a, Clec14a, Clec16a, Clec18a, Clec2d, Clec4g, Clic3, Clic4,
Clip1, Clip2, Clip4, Clk1, Clk2, Clk3, Clk4, Cln3, Cln5, Cln8, Clock, Clp1, Clpb, Clpp, Clptm1, Clptm1l, Clrn1, Clspn, Clstn3, Clta, Cltc, Clu, Cluh, Clxn, Clybl,
Cmah, Cmbl, Cmc1, Cmc2, Cmc4, Cmip, Cmss1, Cmtm1, Cmtm7, Cmtm8, Cmtr2, Cmya5, Cnep1r1, Cngb1, Cnih3, Cnih4, Cnksr1, Cnksr3, Cnn1, Cnn3, Cnnm2, Cnnm3, Cnnm4, Cnot1, Cnot10,
Cnot12, Cnot3, Cnot4, Cnot6, Cnot6l, Cnot7, Cnot8, Cnppd1, Cnpy4, Cnr1, Cnst, Cntd1, Cntfr, Cntln, Cntn2, Cntnap1, Cntnap2, Cntrl, Cntrob, Coa3, Coa4, Coa5, Coa6, Coa7, Coa8,
Cobll1, Cog1, Cog2, Cog3, Cog5, Cog6, Cog7, Col12a1, Col14a1, Col16a1, Col17a1, Col18a1, Col1a1, Col27a1, Col2a1, Col4a1, Col4a2, Col4a3, Col4a4, Col7a1, Col8a1, Col8a2, Colgalt1, Commd1, Commd10,
Commd1b, Commd2, Commd5, Commd6, Commd7, Commd9, Comtd1, Cop1, Copa, Copb1, Copb2, Cope, Copg1, Copg2, Cops2, Cops3, Cops4, Cops6, Cops7a, Cops7b, Cops8, Cops9, Copz1, Coq10b, Coq2,
Coq4, Coq5, Coq6, Coq7, Coq8a, Coq8b, Coq9, Coro1c, Coro2a, Cotl1, Cox10, Cox11, Cox14, Cox15, Cox16, Cox17, Cox18, Cox19, Cox20, Cox4i1, Cox5a, Cox5b, Cox5b-ps, Cox6b1, Cox6c,
Cox7a2, Cox7a2l, Cox8a, Coxfa4, Cpa4, Cpap, Cpb1, Cpd, Cpe, Cpeb1, Cpeb2, Cpeb3, Cped1, Cplane1, Cplane2, Cplx2, Cpm, Cpsf1, Cpsf2, Cpsf4, Cpsf4l, Cpsf6, Cpsf7, Cpt1a, Cpt1c,
Cpt2, Cracr2b, Cradd, Cramp1, Crat, Creb1, Creb3, Creb3l2, Creb5, Crebl2, Crebrf, Crebzf, Creld1, Creld2, Crem, Crim1, Crip2, Crip3, Cript, Crk, Crkl, Crlf1, Crlf2, Crlf3, Crls1,
Crmp1, Crnn, Crocc, Crot, Crtc1, Crtc2, Cry2, Cryab, Crybb1, Crybg2, Cryl1, Cryz, Cryzl1, Csde1, Cse1l, Csf1, Csgalnact2, Csnk1a1, Csnk1g1, Csnk1g2, Csnk1g3, Csnk2a1, Cspg4, Cspg4b, Csrnp2,
Csrp1, Csrp2, Cst3, Cstad, Cstb, Cstdc2, Cstf1, Cstf3, Ctbp1, Ctbp2, Ctbs, Ctcf, Ctdnep1, Ctdp1, Ctdsp1, Ctdsp2, Ctdspl, Ctdspl2, Ctf1, Cth, Ctnna1, Ctnna2, Ctnna3, Ctnnal1, Ctnnb1,
Ctnnbl1, Ctnnd1, Ctnnd2, Ctps1, Ctrc, Ctsa, Ctsb, Ctsd, Ctsh, Ctsl, Cttn, Cttnbp2nl, Ctu1, Ctu2, Ctxn1, Cuedc1, Cul2, Cul3, Cul4a, Cul4b, Cul5, Cul7, Cuta, Cutal, Cux2,
Cwc15, Cwc22, Cwc25, Cwc27, Cx3cl1, Cxadr, Cxcl1, Cxcl12, Cxcl14, Cxcr4, Cxxc1, Cxxc4, Cyb561, Cyb561d1, Cyb561d2, Cyb5a, Cyb5b, Cyb5d1, Cyb5d2, Cyb5r1, Cyb5r3, Cyb5rl, Cybc1, Cybrd1, Cycs,
Cyfip1, Cyfip2, Cyhr1, Cyld, Cyp1a1, Cyp1b1, Cyp20a1, Cyp24a1, Cyp27a1, Cyp2b10, Cyp2j13, Cyp2j6, Cyp2j9, Cyp2s1, Cyp2w1, Cyp39a1, Cyp46a1, Cyp4b1, Cyp4f13, Cyp4f16, Cyp4f17, Cyp4v3, Cyp51, Cyren, Cyrib,
Cysrt1, Cystm1, Cyth1, Cyth2, Czib, D2hgdh, D3Ertd751e, D430019H16Rik, D430041D05Rik, D5Ertd579e, D630039A03Rik, D630044L22Rik, D630045J12Rik, D7Ertd443e, D8Ertd738e, D930048N14Rik, Dab2, Dab2ip, Dad1, Dagla, Daglb, Dalrd3, Dap, Dap3, Dapk3,
Dapl1, Dapp1, Dars1, Dars2, Daxx, Dazap1, Dazap2, Dbf4, Dbi, Dbil5, Dbn1, Dbndd1, Dbndd2, Dbp, Dbpht2, Dbr1, Dbt, Dcaf1, Dcaf10, Dcaf11, Dcaf12, Dcaf13, Dcaf15, Dcaf17, Dcaf6,
Dcaf7, Dcaf8, Dcakd, Dcbld2, Dcdc2b, Dck, Dclre1a, Dclre1c, Dcp1a, Dcp2, Dcph1, Dctn2, Dctn4, Dctn5, Dctn6, Dctpp1, Dcun1d3, Dcun1d4, Dcun1d5, Dcxr, Ddb1, Ddb2, Ddhd1, Ddhd2, Ddi2,
Ddias, Ddit3, Ddit4, Ddo, Ddost, Ddr1, Ddr2, Ddrgk1, Ddt, Ddx10, Ddx17, Ddx18, Ddx19a, Ddx19b, Ddx20, Ddx21, Ddx23, Ddx24, Ddx31, Ddx39a, Ddx41, Ddx42, Ddx46, Ddx47, Ddx49,
Ddx50, Ddx51, Ddx54, Ddx55, Ddx56, Ddx59, Ddx6, Ddx60, Deaf1, Decr2, Dedd, Dedd2, Def8, Defb42, Degs1, Degs2, Dele1, Dennd11, Dennd2a, Dennd2b, Dennd2c, Dennd2d, Dennd3, Dennd4a, Dennd4b,
Dennd4c, Dennd5a, Dennd6b, Denr, Depdc1b, Depdc5, Depdc7, Depp1, Deptor, Dera, Derl1, Derl2, Derl3, Derpc, Desi1, Desi2, Dexi, Dffb, Dgat1, Dgat2, Dgcr8, Dgka, Dgkd, Dgke, Dgkq,
Dglucy, Dguok, Dhcr24, Dhcr7, Dhdds, Dhodh, Dhps, Dhrs1, Dhrs11, Dhrs13, Dhrs3, Dhrs4, Dhrs7, Dhrs7b, Dhrs7c, Dhrs9, Dhx15, Dhx29, Dhx30, Dhx32, Dhx35, Dhx36, Dhx38, Dhx40, Dhx58,
Dhx8, Dhx9, Diablo, Diaph1, Diaph2, Dido1, Dimt1, Dio1, Dio2, Dip2a, Diras2, Dis3, Dis3l, Disp2, Disp3, Dixdc1, Dkc1, Dlc1, Dlg1, Dlg3, Dlg4, Dlg5, Dlgap3, Dlgap4, Dlgap5,
Dll1, Dll4, Dlst, Dlx2, Dlx5, Dmac2, Dmap1, Dmbx1, Dmd, Dmkn, Dmtf1, Dmxl1, Dnaaf1, Dnaaf10, Dnaaf2, Dnaaf5, Dnah11, Dnah6, Dnah9, Dnai1, Dnai4, Dnai7, Dnaja2, Dnaja3, Dnajb1,
Dnajb11, Dnajb12, Dnajb2, Dnajb4, Dnajb5, Dnajb9, Dnajc1, Dnajc10, Dnajc11, Dnajc12, Dnajc14, Dnajc16, Dnajc18, Dnajc19, Dnajc2, Dnajc3, Dnajc30, Dnajc5, Dnajc7, Dnajc8, Dnajc9, Dnal4, Dnali1, Dnase1l1, Dnase1l2,
Dnase2a, Dnm1l, Dnm2, Dnm3, Dnmt1, Dnmt3a, Dnpep, Dnttip2, Dock4, Dock6, Dock7, Dock9, Dohh, Dok4, Dok5, Dok7, Dolpp1, Donson, Dop1a, Dop1b, Dot1l, Dpagt1, Dpf2, Dpf3, Dph3,
Dph7, Dpm1, Dpm2, Dpm3, Dpp8, Dpp9, Dpy19l1, Dpy19l3, Dpy19l4, Dpy30, Dpyd, Dpysl2, Dpysl3, Dpysl4, Dr1, Dram1, Dram2, Drap1, Draxin, Drc10, Drc11, Drc2, Drc3, Drc4, Drc8,
Drg1, Drg2, Dsc1, Dsc3, Dscc1, Dsel, Dsg2, Dsg3, Dsn1, Dsp, Dst, Dstn, Dstyk, Dtl, Dtnb, Dtwd1, Dtx1, Dtx3, Dtx4, Dtymk, Duox1, Duoxa1, Dus1l, Dus2, Dus4l,
Dusp1, Dusp10, Dusp12, Dusp13, Dusp14, Dusp15, Dusp16, Dusp18, Dusp19, Dusp28, Dusp4, Dusp5, Dusp6, Dusp7, Dusp8, Dusp9, Dut, Dvl3, Dydc1, Dym, Dync1h1, Dync1i2, Dync1li1, Dync2h1, Dync2li1,
Dynll1, Dynll2, Dynlrb1, Dynlt1, Dynlt2b, Dynlt3, Dynlt4, Dyrk1a, Dyrk1b, Dyrk3, Dysf, Dzank1, Dzip3, E130114P18Rik, E2f1, E2f2, E2f4, E2f5, E2f7, E2f8, E4f1, Eaf2, Eapp, Ears2, Ebag9,
Ebf1, Ebf2, Ebna1bp2, Ebp, Ebpl, Ecd, Ece1, Ece2, Ech1, Echdc1, Echdc2, Echdc3, Echs1, Eci1, Eci2, Ecm1, Ecsit, Ect2, Edar, Edaradd, Edc3, Edc4, Edem1, Edem2, Edem3,
Edn1, Edrf1, Eed, Eef1a1, Eef1akmt1, Eef1akmt3, Eef1akmt4, Eef1d, Eef1e1, Eef1g, Eef2, Eef2k, Eef2kmt, Eeig1, Efcab11, Efcab14, Efemp2, Efhb, Efhc1, Efhd2, Efl1, Efna1, Efna3, Efna4, Efna5,
Efnb1, Efnb2, Efr3b, Efs, Eftud2, Egfl7, Egflam, Egfr, Egln1, Egr1, Egr2, Egr3, Ehbp1, Ehd1, Ehd4, Ehhadh, Ei24, Eid1, Eid2b, Eif1, Eif1a, Eif1ad, Eif1ax, Eif2a, Eif2ak1,
Eif2ak2, Eif2ak3, Eif2b1, Eif2b2, Eif2b3, Eif2b4, Eif2d, Eif2s1, Eif2s2, Eif2s3x, Eif3b, Eif3c, Eif3d, Eif3e, Eif3h, Eif3k, Eif3m, Eif4a1, Eif4a2, Eif4a3, Eif4b, Eif4e, Eif4e2, Eif4enif1, Eif4g1,
Eif4g2, Eif4g3, Eif4h, Eif5, Eif5a, Eif5b, Elac1, Elac2, Elane, Elapor1, Elavl1, Elavl2, Elf1, Elf2, Elf3, Elfn1, Elk1, Elk3, Elk4, Ell, Ell2, Ell3, Elmo2, Elmod2, Elmod3,
Eln, Eloa, Elob, Eloc, Elof1, Elovl1, Elovl5, Elovl6, Elp1, Elp2, Elp4, Elp5, Emb, Emc1, Emc10, Emc3, Emc4, Emc7, Emc8, Emc9, Emd, Eme2, Emg1, Eml1, Eml2,
Eml3, Eml4, Eml6, Emp1, En2, Enc1, Endog, Endou, Endov, Enho, Enkd1, Enkur, Eno4, Enoph1, Enox1, Enpep, Enpp1, Entpd1, Entpd6, Entpd7, Entr1, Entrep3, Eny2, Eogt, Ep300,
Ep400, Epas1, Epb41, Epb41l1, Epb41l4b, Epb41l5, Epc1, Epcam, Epg5, Epha2, Epha3, Epha4, Epha8, Ephb1, Ephb3, Ephb4, Ephb6, Ephx1, Epm2aip1, Epn3, Epo, Epop, Eprs1, Eps15l1, Eps8,
Eps8l1, Eps8l2, Erbb2, Erbin, Erc1, Ercc1, Ercc2, Ercc4, Ercc5, Ercc6l, Ercc6l2, Erfe, Erg28, Ergic1, Ergic2, Ergic3, Erh, Eri1, Eri2, Eri3, Erich1, Erich2, Erich3, Erlec1, Erlin1,
Erlin2, Erln, Ermp1, Ern1, Ero1a, Ero1b, Erp29, Esam, Esco1, Esco2, Esf1, Espl1, Espn, Esrp1, Esrp2, Esrra, Esyt1, Esyt2, Esyt3, Etaa1, Etf1, Etfa, Etfbkmt, Etfdh, Etfrf1,
Ethe1, Etl4, Etnk1, Ets1, Etv3, Etv5, Etv6, Eva1a, Eva1c, Evi5, Evi5l, Evl, Exd1, Exd2, Exo5, Exoc1, Exoc2, Exoc4, Exoc5, Exoc7, Exog, Exosc1, Exosc10, Exosc2, Exosc4,
Exosc5, Exosc8, Ext1, Ext2, Extl1, Eya1, Eya2, Ezh2, Ezr, F2rl1, F5, F8, Fa2h, Faah, Faap100, Faap20, Faap24, Fabp5, Fadd, Fads1, Fads2b, Fads6, Faf1, Fah, Fahd1,
Faim, Fam107a, Fam110a, Fam110b, Fam111a, Fam117a, Fam117b, Fam120a, Fam131a, Fam133b, Fam135b, Fam13a, Fam13c, Fam149b, Fam161a, Fam161b, Fam162a, Fam167a, Fam168a, Fam168b, Fam171b, Fam174c, Fam180a, Fam181a, Fam184a,
Fam185a, Fam187b, Fam193a, Fam193b, Fam204a, Fam20a, Fam20c, Fam216a, Fam219a, Fam220a, Fam221a, Fam221b, Fam222a, Fam222b, Fam227a, Fam227b, Fam228b, Fam234a, Fam234b, Fam241a, Fam25a, Fam32a, Fam3b, Fam3c, Fam50a,
Fam50b, Fam53a, Fam53b, Fam53c, Fam72a, Fam76a, Fam76b, Fam78a, Fam78b, Fam81a, Fam89b, Fam8a1, Fam90a1b, Fam91a1, Fam98a, Fam98b, Fam98c, Fan1, Fanca, Fancc, Fancd2, Fancf, Fancg, Fancm, Fank1,
Far1, Farp1, Farp2, Fars2, Farsa, Farsb, Fastk, Fat1, Fat2, Fat4, Fau, Fbf1, Fbh1, Fbln1, Fbrsl1, Fbxl12, Fbxl13, Fbxl14, Fbxl17, Fbxl18, Fbxl19, Fbxl20, Fbxl21, Fbxl3, Fbxl5,
Fbxl6, Fbxl8, Fbxl9, Fbxo11, Fbxo16, Fbxo2, Fbxo21, Fbxo22, Fbxo24, Fbxo27, Fbxo28, Fbxo30, Fbxo31, Fbxo32, Fbxo33, Fbxo34, Fbxo36, Fbxo44, Fbxo45, Fbxo46, Fbxo47, Fbxo48, Fbxo5, Fbxo7, Fbxo8,
Fbxo9, Fbxw11, Fbxw2, Fbxw4, Fbxw5, Fbxw7, Fbxw8, Fbxw9, Fcgbp, Fcgrt, Fcho1, Fcho2, Fchsd1, Fchsd2, Fcsk, Fdft1, Fdps, Fdx1, Fdxacb1, Fdxr, Fech, Fem1a, Fem1b, Fem1c, Fermt1,
Ferry3, Fgd1, Fgd2, Fgd6, Fgf1, Fgf18, Fgf20, Fgf21, Fgfbp1, Fgfr1, Fgfr2, Fgfr3, Fh1, Fhad1, Fhdc1, Fhip1a, Fhip1b, Fhip2a, Fhit, Fhl2, Fhod1, Ficd, Fig4, Fignl1, Fis1,
Fitm2, Fiz1, Fkbp10, Fkbp14, Fkbp15, Fkbp1a, Fkbp1b, Fkbp3, Fkbp5, Fkbp7, Fkbp9, Fktn, Flad1, Flcn, Flnb, Flnc, Flot2, Flrt2, Flrt3, Flt3l, Flvcr1, Flywch2, Fmc1, Fmn1, Fmn2,
Fmnl3, Fmo1, Fmo2, Fmr1, Fn1, Fn3krp, Fnbp1, Fnbp1l, Fnbp4, Fndc11, Fndc3a, Fndc7, Fnip1, Fnip2, Fnta, Focad, Fos, Fosb, Fosl1, Fosl2, Foxa1, Foxa2, Foxa3, Foxc1, Foxj3,
Foxk1, Foxk2, Foxn2, Foxn3, Foxo3, Foxo6, Foxp1, Foxp2, Foxp4, Foxred1, Fpgs, Fpgt, Fra10ac1, Fras1, Frat1, Frat2, Frem1, Frg2f1, Frmd4a, Frmd4b, Frmd6, Frs2, Frs3, Fry, Fryl,
Fscn1, Fscn3, Fsip1, Fst, Fstl3, Fstl4, Fstl5, Fth1, Ftl1, Fto, Ftsj3, Fubp1, Fubp3, Fuca1, Fundc2, Fuom, Furin, Fut1, Fut10, Fut8, Fuz, Fxr2, Fxyd3, Fyco1, Fyttd1,
Fzd1, Fzd2, Fzd3, Fzd5, Fzd6, Fzd7, G2e3, G3bp1, G3bp2, G430095P16Rik, G6pdx, Gaa, Gab1, Gabarap, Gabarapl1, Gabarapl2, Gabbr2, Gabpb1, Gabpb2, Gabrb3, Gadd45a, Gadd45b, Gadd45g, Gak, Galc,
Gale, Galk1, Galk2, Galns, Galnt1, Galnt10, Galnt11, Galnt15, Galnt18, Galnt3, Galnt6, Galntl6, Galr1, Galr3, Galt, Gamt, Gan, Ganab, Ganc, Gapdh, Gapvd1, Garem1, Garin4, Garin5a, Garnl3,
Gart, Gas1, Gas2, Gas2l1, Gas7, Gask1a, Gask1b, Gata3os, Gatad2a, Gatad2b, Gatb, Gatd1, Gatd3a, Gatm, Gba1, Gba2, Gbf1, Gbp10, Gbp5, Gcat, Gcdh, Gcfc2, Gchfr, Gck, Gclm,
Gcnt1, Gcnt2, Gcsh, Gda, Gdap2, Gdf11, Gdf9, Gdi2, Gdpd1, Gdpd2, Gdpd5, Gdpgp1, Gem, Gemin2, Gemin4, Gemin8, Gen1, Get3, Get4, Gfer, Gfm1, Gfm2, Gfod1, Gfpt1, Gfra1,
Gfra4, Gga1, Gga2, Ggct, Ggh, Ggn, Ggnbp1, Ggnbp2, Ggps1, Ggt1, Ggt5, Ggt6, Ggt7, Ggta1, Ghitm, Ghr, Ghrh, Gid4, Gid8, Gigyf2, Gin1, Ginm1, Gins1, Gins2, Gins4,
Gipc1, Gipr, Git1, Git2, Gjb3, Gjb4, Gjc1, Gk5, Glb1l2, Glcci1, Glce, Glg1, Gli1, Gli2, Glipr1, Glmp, Glod4, Glrx2, Gls, Gls2, Glt28d2, Glt6d2, Glud1, Glul, Glyr1,
Gm10549, Gm10644, Gm10645, Gm10699, Gm10715, Gm10717, Gm10719, Gm10720, Gm10722, Gm10762, Gm10800, Gm10801, Gm10912, Gm10941, Gm10961, Gm11168, Gm11175, Gm11733, Gm11992, Gm14137, Gm16253, Gm17268, Gm20390, Gm20422, Gm20441

Transcription factor: Nfib (nuclear factor I/B)
